# Liver Cirrhosis, Experimental

Organism: Homo sapiens
Source: Harmonizome dataset DisGeNET Gene-Disease Associations
Set type: disease
Association: gene-disease associations curated from genetic association studies
Measurement: genetic association by data aggregation from genome-wide association and other genetic association studies

Genes (869):
A2M, AADAC, AADAT, ABAT, ABCB1, ABCC2, ABCC5, ABCG1, ABCG5, ABCG8, ABLIM3, ACAT1, ACBD4, ACE2, ACHE, ACKR3, ACOT9, ACOX2, ACP5, ACSL1, ACTA2, ACTN1, ADA, ADAM17, ADD3,
ADGRE1, ADH1C, ADH4, ADHFE1, ADIPOQ, ADM, ADORA2A, ADORA3, ADRA1B, ADRB1, ADRB2, ADRB3, AEN, AFM, AFP, AGFG1, AGL, AGT, AGTR1, AHNAK, AIDA, AIF1, AKR1B1, AKR1C1, AKR1C3,
AKTIP, ALB, ALDH1A1, ALDH1B1, ALDH1L1, ALDH1L2, ALDH2, AMACR, ANGPT1, ANGPT2, ANGPTL3, ANO6, ANXA1, ANXA2, ANXA3, ANXA4, ANXA5, AP1S2, AP3S1, APAF1, APBB1IP, APMAP, APOA1, APOA4, APOBEC1,
APP, APPL1, AQP7, ARG1, ARG2, ARHGAP30, ARHGAP9, ARHGDIB, ARL11, ARL8A, ARMCX1, ARPC1B, ARRB2, ASAH1, ASNS, ASPN, ASS1, ATF3, ATP10D, ATP6V1D, ATRN, AXL, B2M, B4GALT5, B9D1,
BAK1, BBOX1, BCL2, BCL2A1, BCR, BDH1, BGN, BICD2, BIRC3, BIRC5, BKGD, BLOC1S2, BLVRA, BMF, BMP4, BMP7, C1orf21, C1orf210, C1QA, C1QB, C1QC, C3orf70, C5AR1, C7, C8G,
CA3, CA5A, CAMK2D, CAPG, CASP1, CASP12, CASP4, CASP7, CAV1, CCDC126, CCL2, CCL5, CCL7, CCN2, CCN4, CCNA2, CCNB2, CCNG1, CD163, CD200R1, CD200R1L, CD24, CD276, CD36, CD38,
CD48, CD53, CD5L, CD63, CD68, CD7, CD74, CD83, CD86, CDC42SE1, CDH5, CDK1, CDK2, CDK4, CDKN1A, CDKN3, CDO1, CEBPD, CELA1, CELF2, CEMIP2, CERK, CES2, CES3, CFD,
CFP, CHSY1, CIDEA, CKLF, CLEC4A, CLEC4F, CLIC1, CLIC2, CLP1, CMTM3, CNDP1, CNP, CNPY4, CNR1, COL12A1, COL1A1, COL1A2, COL3A1, COL4A1, COL4A2, COL5A1, COL5A2, COL6A1, COL6A2, COLEC12,
COQ10A, COTL1, CPQ, CPS1, CROT, CRP, CRTAP, CRY1, CRYAB, CSAD, CSF1R, CSF3, CSGALNACT1, CTSE, CTSS, CTSZ, CTTNBP2NL, CXADR, CXCL1, CXCL10, CXCL12, CXCL13, CXCL16, CXCL9, CYBA,
CYBB, CYGB, CYP17A1, CYP1A2, CYP26A1, CYP2D6, CYP3A5, CYP3A7, CYP7A1, CYRIA, CYRIB, CYSTM1, DAG1, DAO, DBH, DBNDD2, DCXR, DDC, DEPDC7, DHRS3, DHRS7, DHTKD1, DIO1, DIPK2A, DOCK10,
DOCK7, DPP7, DPYS, DRAM1, DUS1L, DUSP16, DUSP6, DYSF, ECE1, ECT2, EDN1, EEIG2, EGF, EIF4E3, ELOVL5, EMB, EMP1, ENC1, ENPEP, ENPP2, ENTPD2, EPB41L2, EPCAM, ERAP1, ERN1,
EXTL1, EZR, F2R, F5, FABP2, FABP7, FAHD1, FAM167B, FAM43A, FAM89A, FAS, FAT1, FBN1, FBXO9, FCER1G, FCGR1A, FCGR3A, FCN1, FGF2, FGG, FGL2, FGR, FHL1, FHL2, FKBP1A,
FLI1, FLNA, FMNL1, FMNL2, FMO1, FN1, FOLR2, FOS, FOXA2, FRY, FSTL1, FTCD, FXYD2, FXYD5, FXYD6, FYN, FZD8, G0S2, G6PC1, GALC, GASK1B, GBP2, GBP4, GC, GCAT,
GCHFR, GCK, GCNT1, GFRA1, GGH, GH1, GHR, GJA1, GJA4, GK, GLIPR1, GLS, GLS2, GLT8D1, GMFG, GNA14, GNAI2, GNGT2, GNPDA1, GOT1, GPAM, GPNMB, GPR68, GPT, GPX8,
GRK2, GRN, GSN, GSTA2, GSTA3, GSTA4, GSTM1, GULP1, GZMA, HAGH, HAL, HAO1, HAO2, HCK, HELLS, HEXIM1, HGF, HIP1, HJV, HLA-DMA, HLA-DMB, HLA-DQA1, HLA-DRA, HLA-DRB1, HLA-F,
HMGCR, HMOX1, HOPX, HOXA3, HP, HPCAL1, HPGDS, HPSE, HSD17B2, HSD17B6, HTR2B, HYKK, ICAM2, ID2, ID4, IDUA, IFI16, IFI35, IFITM1, IFNA1, IFNA2, IFNG, IFNGR1, IFRD1, IGF1,
IGF1R, IGF2BP3, IGF2R, IGFALS, IGFBP1, IGFBP2, IGFBP3, IGFBP7, IGSF6, IKBKG, IL10, IL18, IL18BP, IL1B, IL2RB, IL2RG, IL33, IL6, IL7R, ILK, INHBC, INHBE, INMT, INPP5D, INPPL1,
INS, INSIG2, IQGAP1, IRF8, ISG20, ISYNA1, ITGA2B, ITGAL, ITGB1, ITGB2, ITGB3, ITGB6, IVD, IYD, JAK2, JDP2, KANK1, KCNJ8, KLF6, KMO, KNG1, KRT18, KRT19, KRT8, KTN1,
KYNU, L3HYPDH, LAPTM5, LBH, LBP, LCN2, LCP1, LCP2, LDHB, LEP, LEPR, LGALS1, LGALS2, LGALS3, LGALSL, LGMN, LHFPL6, LIMK2, LIN7A, LMO2, LOX, LOXL2, LPL, LPXN, LRAT,
LRRC28, LRRFIP1, LTA4H, LTB, LTBP1, LUM, LURAP1L, LY86, LY96, MAGEE1, MAP1LC3A, MAP3K8, MAPK1, MAPK3, MAS1, MDH1, MEOX2, MET, METRNL, MFAP4, MFN2, MGAT5, MGMT, MGP, MID1IP1,
MIF, MINDY3, MIS12, MKI67, MME, MMP1, MMP13, MMP15, MMP2, MMP3, MMP8, MMP9, MOB3A, MRO, MSN, MT-CYB, MT1A, MT2A, MTMR7, MTOR, MVP, MYADM, MYC, MYL9, MYO1C,
MYO1F, MYO5A, MYOC, NAGK, NAP1L5, NAT8, NBEA, NCKAP1L, NCOR2, NDRG1, NDRG2, NECTIN2, NEK6, NFE2L2, NFKBIA, NFKBIE, NFKBIZ, NHSL3, NID1, NID2, NIPAL2, NLRC5, NMI, NOCT, NOS2,
NOS3, NOX4, NPAS2, NPDC1, NQO2, NR0B2, NR1H4, NREP, NRG1, NRROS, NSMF, NT5E, NUDT16, NUPR1, OAT, OGG1, OLFML2B, OLFML3, OR51E2, OSGIN1, OSM, OTC, OTUB2, OTULINL, PALMD,
PAMR1, PAQR9, PC, PCK1, PCK2, PDGFA, PDGFRA, PDGFRB, PDXK, PDZRN3, PEA15, PFKP, PFN1, PGF, PKD2, PKLR, PLA2G12A, PLA2G4A, PLAC8, PLAT, PLAU, PLD4, PLEK, PLEKHB1, PLEKHH1,
PLG, PLIN2, PLIN3, PLOD2, PLPP2, PLSCR1, PLSCR2, PLTP, PMEPA1, POMC, PPARG, PPP1R18, PPP1R3B, PPP1R3C, PRAF2, PRKCB, PRKCD, PRKN, PRLR, PRNP, PROCR, PRODH, PRODH2, PROS1, PRR13,
PRTFDC1, PRTG, PRUNE2, PSMB10, PSMB8, PSMB9, PSME2, PSTPIP1, PTAFR, PTER, PTGER2, PTGS1, PTGS2, PTK2, PTN, PTPN1, PTPN18, PTPRC, PTPRD, PTPRO, PTRH1, PTRHD1, PXDN, PYCARD, PYCR1,
R3HDM2, RAB30, RAB31, RAB32, RAB40B, RAB8B, RABGAP1L, RAC2, RAMP1, RAMP2, RARRES1, RASSF4, RBL2, RBM3, RCN1, RCN2, RCSD1, RDH10, RDH13, RECK, REEP5, RELA, RELL1, RELN, RGN,
RGS10, RGS2, RGS3, RGS5, RHOA, RHOQ, RIDA, RIT1, RMDN2, RMND5B, RNASE4, RNASEL, RNF39, ROBO2, RPH3AL, RSRP1, RTN4, RTP3, S100A10, S100A11, S100A6, S100A9, S1PR1, SAMD11, SASH3,
SDR42E1, SDS, SELENBP1, SELENOM, SELENOP, SELENOW, SELP, SEMA6D, SENP2, SERPINA3, SERPINA4, SERPINA6, SERPINA7, SERPINB9, SERPINH1, SEZ6, SGCB, SGK2, SH3BGRL3, SHCBP1, SHISA3, SIGLEC5, SIRT1, SKAP2, SKIL,
SLA, SLAMF9, SLC10A1, SLC12A3, SLC15A3, SLC17A1, SLC17A2, SLC19A2, SLC20A1, SLC22A23, SLC22A8, SLC23A1, SLC25A13, SLC25A24, SLC25A30, SLC25A4, SLC37A4, SLC39A6, SLC39A8, SLC43A2, SLC44A2, SLC46A1, SLC4A4, SLC66A3, SLC7A1,
SMAD1, SMAD2, SMAD4, SMARCC1, SMC2, SMC5, SMOC1, SMOC2, SNAP23, SNAP29, SNX7, SOAT1, SOCS1, SOCS2, SOX4, SP140, SPARC, SPIN2A, SPP1, SPSB4, SPTAN1, SRD5A1, SREBF1, SRGN, SRI,
SRR, ST14, STAC3, STARD13, STAU2, STEAP4, STK10, SULT1E1, SULT2A1, SYNRG, TAGLN2, TAP2, TAX1BP3, TBC1D9, TCF20, TCF4, TERT, TES, TF, TFEC, TFPI2, TGFB1, TGFB3, TGFBR1, TGFBR2,
TH, THBD, THPO, THYN1, TIAL1, TIMP1, TIMP2, TKFC, TLR2, TLR4, TM6SF1, TMBIM1, TMEM106A, TMEM165, TMEM178A, TMEM184B, TMEM43, TMEM65, TMSB10, TNF, TNFAIP8, TNFRSF12A, TOR4A, TPM1, TPM3,
TPM4, TRAFD1, TRAK2, TRIB3, TRIM24, TRIM59, TRPV1, TSC22D1, TSPAN8, TSPO, TSTD3P, TTC36, TUBB6, TUSC3, TYROBP, U2SURP, UBD, UGCG, UNC5CL, UNC93B1, VASP, VAV1, VEGFA, VIM, VIPR1,
VOPP1, VSIR, VWF, WFDC2, WIPF1, WLS, XPNPEP2, XTBD1, YBX1, YPEL3, YWHAG, YWHAZ, ZBTB4, ZDHHC13, ZDHHC2, ZEB2, ZFP37, ZFYVE16, ZNF705A

Link: https://www.disgenet.org/browser/0/1/0/C0023893
